positive regulation of nuclear mRNA surveillance of meiosis-specific transcripts
Nakaseomyces glabratus CBS 138, Gene Ontology annotations

Any process that activates or increases the frequency, rate or extent of degradation of meiosis-specific nuclear transcribed transcripts during vegetative growth, by a mechanism that requires determinant of selective removal (DSR) sequences in the targeted mRNAs and involves a YTH family protein.

Identifier: GO:0120272
Synonyms: positive regulation of nuclear-transcribed mRNA catabolic process, meiosis-specific transcripts
Parent terms: is a positive regulation of mRNA catabolic process; is a regulation of nuclear mRNA surveillance of meiosis-specific transcripts
Regulates: positively regulates nuclear mRNA surveillance of meiosis-specific transcripts
Aspect: biological process
Evidence codes: IEA electronic annotation

Genes annotated directly (1):
- CAGL0F00495g: acts upstream of or within, IEA
